Organism: Homo sapiens
Source: Harmonizome
Proteins participating in complexes by manual literature curation

MLH1, MSH2, PCNA, PMS2 (MSH2-MLH1-PMS2-PCNA DNA-repair initiation complex)
AHR, ARNT, CUL4B, DDB1, RBX1, TBL3 (Ubiquitin E3 ligase (AHR, ARNT, DDB1, TBL3, CUL4B, RBX1))
GNB1, GNG2, PTH1R (G protein complex (PTHR1, GNB1, GNG2))
KSR1, PPP2CA, PPP2R1A (Ksr1-PP2A core enzyme complex (Ppp2r1a, Ppp2ca), untreated)
CAV3, DAG1 (Beta-dystroglycan-caveolin-3 complex)
IRF9, STAT1, STAT2 (Interferon-stimulated gene factor 3 transcription complex ISGF3)
SGCB, SGCD, SGCE, SGCG (Skeletal muscle sarcoglycan complex SGC, epsilon-beta-gamma-delta)
TRPC3, TRPC4 (TRPC3-TRPC4 channel complex, redox-sensitive)
CCND1, CDK4, CDKN1A (Cyclin D1-associated protein complex)
NCAPD3, NCAPG2, NCAPH2, SMC2, SMC4 (Condensin II)
SGCA, SGCB, SGCE, SGCG (Skeletal muscle sarcoglycan complex SGC, alpha-beta-epsilon-gamma)
BLM, MRE11, NBN, PAXIP1, RAD50, TP53BP1 (PTIP-DNA damage response complex)
POU2F1, SOX2 (OCT1-SOX2 DNA-protein complex)
BCAR1, ESR1, PIK3R1, SRC (p130Cas-ER-alpha-cSrc-kinase- PI3-kinase p85-subunit complex)
GTF3C1, GTF3C2, GTF3C3, GTF3C4, GTF3C5 (TFIIIC containing complex)
PPP2CA, PPP2R1A, RAF1 (Raf1-PP2A core enzyme complex (Ppp2r1a, Ppp2ca), untreated)
PARD3, PRKCZ, TIAM1 (Tiam1-Par-3-aPKC-zeta complex)
BBC3, BCL2L1 (PUMA-Bcl-xL complex, DNA-damage induced)
DNTT, DNTTIP2 (TDT-TDIF2-core-histone complex)
MDC1, PRKDC, XRCC5, XRCC6 (MGC1-DNA-PKcs-Ku complex)
GNB1, GNGT2, KCNJ3 (G protein complex (Gngt2, Kcnj3, Gnb1))
RELB, YY1 (hs4 enhancer complex (slow migrating complex))
CREBBP, STAT1 (Stat1-alpha-dimer-CBP DNA-protein complex)
CLNS1A, PRMT5 (20S methyltransferase core complex)
XRCC5, XRCC6, YY1 (Ku antigen-YY1-alphaMyHC promoter complex)
CD40, IKBKG, MAP3K1, TRAF2, UBE2N (Membrane-associated multicomponent signaling complex, anti-CD40 stimulated (Cd40, Ikbkg, Map3k1, Traf2, Ube2n))
GNB1, GNG2, MCF2 (G protein complex (MCF2, GNB1, GNG2))
CPSF1, CPSF2, CPSF3, CPSF4, FIP1L1 (Cleavage and polyadenylation factor (CPSF))
SEC61B, UFD1, VCP (Membrane protein complex (VCP, UFD1L, SEC61B))
GRB2, LCP2, LYN, PLCG2 (PLC-gamma-2-SLP-76-Lyn-Grb2 complex)

Collection: CORUM Protein Complexes
